Organism: Nakaseomyces glabratus CBS 138
Source: Gene Ontology annotations
Aspect: molecular function
Evidence codes: IEA electronic annotation

Genes annotated directly (1):
- CAGL0J02816g: enables, IEA

GO term: L-ascorbic acid binding
Binding to L-ascorbic acid, (2R)-2-[(1S)-1,2-dihydroxyethyl]-4-hydroxy-5-oxo-2,5-dihydrofuran-3-olate; L-ascorbic acid is vitamin C and has co-factor and anti-oxidant activities in many species.
Identifier: GO:0031418
Synonyms: L-ascorbate binding; vitamin C binding
Parent terms: is a vitamin binding; is a carboxylic acid binding; is a monosaccharide binding; is a heterocyclic compound binding
